Organism: Homo sapiens
Source: miEAA, NPInter mature

microRNAs (3):
- hsa-miR-384
- hsa-miR-125a-3p
- hsa-miR-370-3p

microRNA set: CASP9
